hindlimb digit 4 mesenchyme
Mus musculus, Alliance of Genome Resources curated wild-type expression

Identifier: EMAPA:17471
Parent terms: is a hindlimb digit mesenchyme; part of hindlimb digit 4
Child terms with annotated genes: hindlimb digit 4 metatarsus pre-cartilage condensation (2); hindlimb digit 4 phalanx pre-cartilage condensation (3); hindlimb digit 4 phalanx cartilage condensation (2)
Aspect: anatomical structure

Genes expressed here (53):
- Ppargc1a (peroxisome proliferative activated receptor, gamma, coactivator 1 alpha): (TS23, RNA in situ) PMID:21267068
- Thsd7a (thrombospondin, type I, domain containing 7A): (TS23, RNA in situ) PMID:21267068
- Sox9 (SRY (sex determining region Y)-box 9): (TS20, RNA in situ) PMID:24726282; (TS23, RNA in situ) PMID:21267068
- Trps1 (transcriptional repressor GATA binding 1): (TS23, RNA in situ) PMID:21267068
- Eomes (eomesodermin): (TS20, RNA in situ) PMID:10330501
- Lurap1l (leucine rich adaptor protein 1-like): (TS23, RNA in situ) PMID:21267068
- Spats2l (spermatogenesis associated, serine-rich 2-like): (TS23, RNA in situ) PMID:21267068
- Dkk3 (dickkopf WNT signaling pathway inhibitor 3): (TS23, RNA in situ) PMID:21267068
- Rhpn1 (rhophilin, Rho GTPase binding protein 1): (TS23, RNA in situ) PMID:21267068
- Eln (elastin): (TS23, RNA in situ) PMID:21267068
- Foxp4 (forkhead box P4): (TS23, RNA in situ) PMID:21267068
- Col9a3 (collagen, type IX, alpha 3): (TS23, RNA in situ) PMID:21267068
- Fmod (fibromodulin): (TS23, RNA in situ) PMID:21267068
- Tns3 (tensin 3): (TS23, RNA in situ) PMID:21267068
- Tcp11l2 (t-complex 11 (mouse) like 2): (TS23, RNA in situ) PMID:21267068
- Pde8b (phosphodiesterase 8B): (TS23, RNA in situ) PMID:21267068
- Itga11 (integrin alpha 11): (TS23, RNA in situ) PMID:21267068
- Pabir2 (PABIR family member 2): (TS23, RNA in situ) PMID:21267068
- Gpc4 (glypican 4): (TS23, RNA in situ) PMID:21267068
- Adam12 (ADAM metallopeptidase domain 12): (TS23, RNA in situ) PMID:21267068
- Meox2 (mesenchyme homeobox 2): (TS23, RNA in situ) PMID:21267068
- Tnc (tenascin C): (TS23, RNA in situ) PMID:21267068
- Ccn2 (cellular communication network factor 2): (TS23, RNA in situ) PMID:21267068
- Mmp8 (matrix metallopeptidase 8): (TS23, RNA in situ) PMID:21267068
- Pdk1 (pyruvate dehydrogenase kinase, isoenzyme 1): (TS23, RNA in situ) PMID:21267068
- Foxc1 (forkhead box C1): (TS23, RNA in situ) PMID:21267068
- Bnip3 (BCL2/adenovirus E1B interacting protein 3): (TS23, RNA in situ) PMID:21267068
- Rasl11b (RAS-like, family 11, member B): (TS23, RNA in situ) PMID:21267068
- Prrx1 (paired related homeobox 1): (TS23, RNA in situ) PMID:21267068
- Ntm (neurotrimin): (TS23, RNA in situ) PMID:21267068
- Utrn (utrophin): (TS23, RNA in situ) PMID:21267068
- Paral1 (PPARG activating RBM14 associated lncRNA 1): (TS23, RNA in situ) PMID:21267068
- Atosa (atos homolog A): (TS23, RNA in situ) PMID:21267068
- Sema3d (sema domain, immunoglobulin domain (Ig), short basic domain, secreted, (semaphorin) 3D): (TS23, RNA in situ) PMID:21267068
- Tns2 (tensin 2): (TS23, RNA in situ) PMID:21267068
- Asb4 (ankyrin repeat and SOCS box-containing 4): (TS23, RNA in situ) PMID:21267068
- Smagp (small cell adhesion glycoprotein): (TS23, RNA in situ) PMID:21267068
- Angptl1 (angiopoietin-like 1): (TS23, RNA in situ) PMID:21267068
- Col9a2 (collagen, type IX, alpha 2): (TS23, RNA in situ) PMID:21267068
- Adamts15 (ADAM metallopeptidase with thrombospondin type 1 motif 15): (TS23, RNA in situ) PMID:21267068
- Cdh2 (cadherin 2): (TS23, RNA in situ) PMID:21267068
- Sned1 (sushi, nidogen and EGF-like domains 1): (TS23, RNA in situ) PMID:21267068
- Col8a1 (collagen, type VIII, alpha 1): (TS23, RNA in situ) PMID:21267068
- Man1a (mannosidase 1, alpha): (TS23, RNA in situ) PMID:21267068
- Cngb1 (cyclic nucleotide gated channel beta 1): (TS23, RNA in situ) PMID:21267068
- Mrps18c (mitochondrial ribosomal protein S18C): (TS23, RNA in situ) PMID:21267068
- Rab28 (RAB28, member RAS oncogene family): (TS23, RNA in situ) PMID:21267068
- Podn (podocan): (TS23, RNA in situ) PMID:21267068
- Nedd9 (neural precursor cell expressed, developmentally down-regulated gene 9): (TS23, RNA in situ) PMID:21267068
- Cnmd (chondromodulin): (TS23, RNA in situ) PMID:21267068
- Gpc1 (glypican 1): (TS23, RNA in situ) PMID:21267068
- Il16 (interleukin 16): (TS23, RNA in situ) PMID:21267068
- Sema6a (sema domain, transmembrane domain (TM), and cytoplasmic domain, (semaphorin) 6A): (TS23, RNA in situ) PMID:21267068

Further genes annotated to more specific terms (3):
Mir140 Gli1 Rara
